# GO0014902 myotube differentiation

Organism: Mus musculus
Source: miEAA, miRWalk GO mature

microRNAs (9):
- mmu-miR-15a-5p
- mmu-miR-17-5p
- mmu-miR-297a-5p
- mmu-miR-301b-3p
- mmu-miR-30e-5p
- mmu-miR-340-5p
- mmu-miR-34b-5p
- mmu-miR-425-5p
- mmu-miR-449a-5p
